Set: Autosomal recessive cerebellar ataxia-epilepsy-intellectual disability syndrome due to WWOX deficiency ORPHA:284282
Species: Homo sapiens
Database: Enrichr library Orphanet Augmented 2021
Set type: genes associated with a disease
Resource: http://www.orphadata.org/

Genes (101):
- FAM227B (family with sequence similarity 227 member B)
- TSGA10 (testis specific 10)
- SMG1P5 (SMG1 pseudogene 5)
- MED12L (mediator complex subunit 12L)
- METTL25 (methyltransferase like 25)
- DELEC1 (deleted in esophageal cancer 1)
- ANKRD18DP (ankyrin repeat domain 18D, pseudogene)
- TEX9 (testis expressed 9)
- FAM120C (family with sequence similarity 120 member C)
- ADGRV1 (adhesion G protein-coupled receptor V1)
- LINC00680 (long independently transcribed non-coding RNA 680)
- KIAA2012 (KIAA2012)
- ANKRD36B (ankyrin repeat domain 36B)
- TSEN2 (tRNA splicing endonuclease subunit 2)
- SLC27A5 (solute carrier family 27 member 5)
- SPATA17 (spermatogenesis associated 17)
- ZNF429 (zinc finger protein 429)
- OR13D3P (olfactory receptor family 13 subfamily D member 3 pseudogene)
- ALG11 (ALG11 alpha-1,2-mannosyltransferase)
- ZNF675 (zinc finger protein 675)
- USP17L2 (ubiquitin specific peptidase 17 like family member 2)
- TMC3 (transmembrane channel like 3)
- CCDC171 (coiled-coil domain containing 171)
- POU5F2 (POU domain class 5, transcription factor 2)
- ANKRD36 (ankyrin repeat domain 36)
- CCDC7 (coiled-coil domain containing 7)
- AL356053
- ARL17B (ARF like GTPase 17B)
- POTEC (POTE ankyrin domain family member C)
- ACSM6 (acyl-CoA synthetase medium chain family member 6)
- IQCF3 (IQ motif containing F3)
- AC000367
- KSR2 (kinase suppressor of ras 2)
- RDH16 (retinol dehydrogenase 16)
- H1-3 (H1.3 linker histone, cluster member)
- FAM47E (family with sequence similarity 47 member E)
- RAD51C (RAD51 paralog C)
- CCDC83 (coiled-coil domain containing 83)
- USP17L7 (ubiquitin specific peptidase 17 like family member 7)
- CCDC148 (coiled-coil domain containing 148)
- ZBTB16 (zinc finger and BTB domain containing 16)
- UNC80 (unc-80 subunit of NALCN channel complex)
- ULK4 (unc-51 like kinase 4)
- ADAM32 (ADAM metallopeptidase domain 32)
- USP17L11 (ubiquitin specific peptidase 17 like family member 11)
- ACTR3B (actin related protein 3B)
- NDUFAF6 (NADH:ubiquinone oxidoreductase complex assembly factor 6)
- UBE3D (ubiquitin protein ligase E3D)
- CSTPP1 (centriolar satellite-associated tubulin polyglutamylase complex regulator 1)
- PPP5D1P (PPP5 tetratricopeptide repeat domain containing 1, pseudogene)
- CCDC144BP (coiled-coil domain containing 144B, pseudogene)
- NUP210L (nucleoporin 210 like)
- ACSBG1 (acyl-CoA synthetase bubblegum family member 1)
- REDIC1 (regulator of DNA class I crossover intermediates 1)
- FAM228B (family with sequence similarity 228 member B)
- RAB3IP (RAB3A interacting protein)
- ANKS1B (ankyrin repeat and sterile alpha motif domain containing 1B)
- BCAS3 (BCAS3 microtubule associated cell migration factor)
- EML6 (EMAP like 6)
- MTHFD2L (methylenetetrahydrofolate dehydrogenase (NADP+ dependent) 2 like)
- SPATA6L (spermatogenesis associated 6 like)
- RAD51B (RAD51 paralog B)
- ZNF483 (zinc finger protein 483)
- ANKRD36C (ankyrin repeat domain 36C)
- NXNL2 (nucleoredoxin like 2)
- EFCAB6 (EF-hand calcium binding domain 6)
- RPS4XP5 (ribosomal protein S4X pseudogene 5)
- SPATA7 (spermatogenesis associated 7)
- GUSBP1 (GUSB pseudogene 1)
- SLC22A25 (solute carrier family 22 member 25)
- H4C3 (H4 clustered histone 3)
- H1-4 (H1.4 linker histone, cluster member)
- IGFL4 (IGF like family member 4)
- TMEM116 (transmembrane protein 116)
- AK9 (adenylate kinase 9)
- SCAPER (S-phase cyclin A associated protein in the ER)
- TIGD1 (tigger transposable element derived 1)
- MTRFR (mitochondrial translation release factor in rescue)
- FBXO15 (F-box protein 15)
- SERGEF (secretion regulating guanine nucleotide exchange factor)
- ZNF19 (zinc finger protein 19)
- ANKAR (ankyrin and armadillo repeat containing)
- WWOX (WW domain containing oxidoreductase)
- SUCLG2P4 (SUCLG2 pseudogene 4)
- SETMAR (SET and mariner transposase domain methyltransferase)
- CMSS1 (cms1 ribosomal small subunit homolog)
- DNAH6 (dynein axonemal heavy chain 6)
- KATNAL2 (katanin catalytic subunit A1 like 2)
- ZNF571 (zinc finger protein 571)
- CDKL3 (cyclin dependent kinase like 3)
- TBC1D32 (TBC1 domain family member 32)
- GPLD1 (glycosylphosphatidylinositol specific phospholipase D1)
- TRAPPC3L (trafficking protein particle complex subunit 3L)
- MCF2L2 (MCF.2 cell line derived transforming sequence-like 2)
- ABAT (4-aminobutyrate aminotransferase)
- ZDHHC15 (zDHHC palmitoyltransferase 15)
- TEX14 (testis expressed 14, intercellular bridge forming factor)
- AC008072
- CYP46A1 (cytochrome P450 family 46 subfamily A member 1)
- CCDC30 (coiled-coil domain containing 30)
- CAPS2 (calcyphosine 2)
